Organism: Saccharomyces cerevisiae
Source: YeastEnrichr library GO Molecular Function 2018
Set type: genes annotated to a Gene Ontology molecular function

Genes (38):
- WRS1 (tryptophan--tRNA ligase WRS1)
- NAM2 (leucine--tRNA ligase NAM2)
- GRS2 (putative glycine--tRNA ligase)
- KRS1 (lysine--tRNA ligase KRS1)
- MSE1 (glutamate--tRNA ligase MSE1)
- MSY1 (tyrosine--tRNA ligase MSY1)
- MSF1 (phenylalanine--tRNA ligase)
- ALA1 (alanine--tRNA ligase)
- SES1 (serine--tRNA ligase SES1)
- SLM5 (asparagine--tRNA ligase SLM5)
- CRS1 (cysteine--tRNA ligase)
- MES1 (methionine--tRNA ligase MES1)
- YDR341C (arginine--tRNA ligase)
- FRS1 (phenylalanine--tRNA ligase subunit beta)
- GLN4 (glutamine--tRNA ligase)
- HTS1 (histidine--tRNA ligase)
- TYS1 (tyrosine--tRNA ligase TYS1)
- AIM10 (putative proline--tRNA ligase AIM10)
- THS1 (threonine--tRNA ligase THS1)
- MSD1 (aspartate--tRNA ligase MSD1)
- DIA4 (putative serine--tRNA ligase DIA4)
- MST1 (threonine--tRNA ligase MST1)
- MSW1 (tryptophan--tRNA ligase MSW1)
- BMT5 (25S rRNA (uracil2634-N3)-methyltransferase)
- DED81 (asparagine--tRNA ligase DED81)
- ILS1 (isoleucine--tRNA ligase ILS1)
- ARC1 (Arc1p)
- FRS2 (phenylalanine--tRNA ligase subunit alpha)
- MSK1 (lysine--tRNA ligase MSK1)
- ISM1 (isoleucine--tRNA ligase ISM1)
- MSR1 (arginine--tRNA ligase MSR1)
- DPS1 (aspartate--tRNA ligase DPS1)
- VAS1 (valine--tRNA ligase)
- MSM1 (methionine--tRNA ligase MSM1)
- YHR020W (proline--tRNA ligase)
- CDC60 (leucine--tRNA ligase CDC60)
- GRS1 (glycine--tRNA ligase)
- GUS1 (glutamate--tRNA ligase GUS1)

Set: aminoacyl-tRNA ligase activity (GO:0004812)
